Organism: Homo sapiens
Source: Harmonizome dataset DISEASES Text-mining Gene-Disease Association Evidence Scores
Set type: disease
Association: gene-disease associations from automated text-mining of biomedical literature
Measurement: association by text-mining

Genes (224):
DEDD, CD79A, SMARCA4, SMARCA2, CSN1S1, CNOT8, LPO, TAS1R2, LYZL2, ANGPTL6, IRF6, DMBT1, LTF, STATH, KPNA4, OR4M2, LIAS, ANKRD54, AMELX, OPRPN, MUC7, GPI, CST4, MTM1, SSC5D,
RPS6KA2, LYZ, MPPED2, AMY1B, AMY1A, AMY1C, HTN1, ADSL, AJAP1, GPC2, CST1, DSPP, CST5, TECR, DMTF1, AKAP13, AMELY, CALML3, FLNA, TMLHE, KCNK6, MGAM, GFER, NDUFA5, WDR20,
MAN2A1, SERPINA5, TWSG1, SERPINH1, IGHV3-30, CDIPT, GDF11, RHOU, BCORL1, ALPL, TUFT1, LMBRD1, ALPG, ALPP, CTNNAL1, TLR2, PRPS1L1, SNRPD2, TAF8, RPL7, WARS1, CA6, HBA2, TMEM54, DNPH1,
HEBP1, FXYD1, ENAM, EDARADD, LEFTY1, EED, TIPARP, TSPO, TAS2R38, KLK4, SRL, CROCC, DES, DEFA3, JMJD6, DNAH8, DEFA1B, DEFA1, DEFB1, TFIP11, ACTN2, DTNA, CAMP, MARCO, PRRC2A,
FGF10, DEFB103A, CERT1, GZMK, DSTN, CD4, ALB, POU2F1, GNAT3, ESRRB, PEPD, NKX2-3, FAIM2, MAEA, DHRS2, WDHD1, DEFB103B, LRRC38, FN1, MMP9, NARS1, SMS, ALDOC, GLO1, LACTB,
ARHGEF7, MLF1, PDHA1, INHBA, INS, CSPG5, SOCS5, BPIFA1, IFT88, SPA17, GRIK4, MMP20, CA10, HRC, WRAP73, BSN, MMD, DKKL1, TMEM51, DCT, POU2AF1, RRM1, USP9X, MRPL58, ALDOB,
GPC1, UST, PRPS1, XPNPEP1, DCXR, CAT, TLR4, EPHA7, CSN2, HSPG2, HLA-DRB4, NADK, BCOR, ATAD3A, LARS1, FLAD1, ARHGAP1, NPS, FANCB, ALDOA, FST, SIX2, FGF7, KIF5B, TCIRG1,
MASP2, PPIB, SAT1, CHD1L, MMP2, RCAN1, PRDM16, FZD1, DCD, PTK2B, FAT1, AZU1, NOL3, ECI1, NIPBL, B4GALNT2, NPEPPS, YME1L1, LUM, NAGA, GAPDH, KMT2A, SPSB1, ERAS, SRPX2,
SNRPD1, CLDN16, HAX1, CACNA1C, CLEC4C, PC, AURKA, CXCL2, BGN, COX5A, DCN, LAX1, LY96, CXCL1, GNAS, IDH2, MCM8, IDH1, NOD2, MPZ, MMP3, CXCL10, ALK, CTSB

Set: dental caries
Localized destruction of the tooth surface initiated by decalcification of the enamel followed by enzymatic lysis of organic structures and leading to cavity formation. If left unchecked, the cavity may penetrate the enamel and dentin and reach the pulp. The three most prominent theories used to explain the etiology of the disease are that acids produced by bacteria lead to decalcification; that micro-organisms destroy the enamel protein; or that keratolytic micro-organisms produce chelates that lead to decalcification. (Experimental Factor Ontology, EFO_0003819)
